Organism: Bos taurus
Source: Gene Ontology annotations
Aspect: biological process
Evidence codes: IEA electronic annotation; ISS sequence or structural similarity

Genes annotated directly (1):
- DNAJC3 (DnaJ heat shock protein family (Hsp40) member C3): involved in, IEA; ISS

GO term: positive regulation of translation initiation in response to endoplasmic reticulum stress
Any process that activates, or increases the frequency, rate or extent of translation initiation as a result of endoplasmic reticulum stress.
Identifier: GO:0036494
Synonyms: positive regulation of translation initiation in response to ER stress
Parent terms: is a positive regulation of translational initiation in response to stress; is a regulation of translation initiation in response to endoplasmic reticulum stress; is a positive regulation of translation in response to endoplasmic reticulum stress
